GO term: cystathionine gamma-lyase activity
Species: Danio rerio
Database: Gene Ontology annotations
Description: Catalysis of the reaction: L-cystathionine + H2O = 2-oxobutanoate + L-cysteine + NH4+.
Identifier: GO:0004123
Parent terms: is a carbon-sulfur lyase activity
Aspect: molecular function
Evidence codes: IBA biological aspect of ancestor

Genes annotated directly (1):
- cth (cystathionase (cystathionine gamma-lyase)): enables, IBA
